Transcription factor: TCF12 (transcription factor 12)
Species: Homo sapiens
Database: ChEA3, GTEx co-expression library
Content: the 300 genes whose expression follows the factor's most closely across GTEx samples

Co-expressed genes (300):
SPART, SMARCE1, ZNHIT6, ZZZ3, DPY19L4, IL6ST, ZNF621, REEP3, CRTAP, ZNF644, TAOK1, SMAD5, LAMC1, PCNP, SBF2, PCDH18, MIB1, PARD3B, APBB2, EVC2, ZEB1, BAZ1B, DYNC1I2, LATS1, STXBP4,
AIDA, RSF1, DNAJC13, ACVR1, PABPC5, FER, AXL, C11orf58, CFAP97, DOCK7, MAP4K5, FGF2, LAMA4, ZNF501, TWSG1, EHD2, FAT4, ARL13B, MAML2, KIRREL1, DTWD1, LRRC58, LSM14A, FBXL7, EPS8,
ZNF322, ATP6V0D1, DOCK1, FRS2, ITGB1, ADGRA2, ICE2, NSRP1, CLIC4, RIMOC1, RO60, ROCK1, YAP1, TCEA1, FSTL1, WWTR1, SEPTIN10, LCA5, EXT2, FERMT2, OLFML3, ZNF665, KLHL9, GOPC, VGLL3,
KIF7, PRRX1, KITLG, GNB4, PARVA, SESTD1, ZNF354C, WDR37, FKBP7, AMOTL2, FGD5-AS1, SEPTIN2, POGLUT3, KLHL20, SYDE1, EVC, TRAPPC14, POGLUT2, LEPROT, KDSR, CDC73, PCDHGB7, VPS9D1, DDR2, PRKD1,
UBE2Q2, SOCS5, COL5A2, DSEL, CSNK1G3, CCDC50, GPX8, PDGFRB, MYOF, SARS2, RYK, MTMR2, GABPA, MMP14, THOC2, CRIM1, TOR2A, ATG4D, FBN1, SMURF2, PPIL4, RECK, CHD9, HCG11, GNG12,
CAVIN1, CORO1C, PDCL, VAMP3, SOS1, POLK, SAV1, ZNF280D, STAG2, ZNF649, ESYT2, EEA1, PRIMPOL, CAV1, CLMP, GINM1, STAG1, METTL16, SWAP70, CRK, NAPA, MTAP, SMAD2, RASSF8, FKBP9,
PBRM1, CIAO3, STX2, ADH5, GPR21, TAF1, RBM43, JAM3, LAMC1-AS1, CYBRD1, NID1, DSE, ANGPT1, GAS6-DT, BMI1, ZNF146, ZNF260, NAALADL2, TTC28, MAP2K2, SUGP1, PDGFRA, CTTNBP2NL, PXDN, RPE,
NUCKS1, CGGBP1, SNX7, MXRA8, RAI14, SEMA3C, GLI3, ABI3BP, AFAP1, ANXA5, ATP6V0B, ADAMTSL1, COL6A2, ANO6, ZFR, SGCE, SNX6, ANKIB1, MKLN1, PPIG, LMTK2, NFYB, PHF3, POLR2M, ATRX,
CALU, PIK3CA, ZSCAN23, TPM4, SEPTIN11, TIMP2, ATL3, BICC1, WWC2, LYPLA2, C6orf136, EFCAB14, NT5E, ATP6V0C, TNPO1, SP3, CHST14, PLSCR4, PTGFR, KIDINS220, TRAM2, UGDH-AS1, ABHD16A, ZBTB8A, HYCC1,
CRTC3, ATP11C, WASHC4, MPDZ, ZMYND11, PHC3, CASP8AP2, ARSJ, TACC1, RAB3GAP1, SNX9, TULP3, ENAH, REV3L, MED13L, PIK3C2A, TWIST1, SCARB2, ATF7, ESF1, FGF7, EDA2R, RAB34, PCDHGB4, SRGAP1,
RHBDD1, ACOT8, TMEM43, TAF2, KIAA0319L, CNTLN, CD109, CWF19L2, NARF, PWWP2B, ENPP2, LATS2, NPRL2, TRIM44, TYW3, FBXL3, FUBP3, MARCHF9, TGFBR2, DNAJC8, PALM2AKAP2, ITPRIPL2, SHOX2, ANTXR2, VIRMA,
ARPC5L, PTGES2, LRP1, COL6A1, LINC00630, RCN1, PCOLCE, ISLR, LINC01265, UGGT2, PTPN12, LAYN, DEK, ANP32B, DCAF11, ZBTB38, VPS13B, IFIT5, ZCCHC24, SEC23A, CC2D2A, DIMT1, NAP1L1, EXOC5, YY2
